# ZIM3 (zinc finger imprinted 3)

Organism: Homo sapiens
Source: ChEA3 tissue library, lung
Content: genes co-expressed with the factor in samples of this tissue

Co-expressed genes (300):
LETM2, DHODH, MTFMT, COA8, ETFBKMT, SYT5, RP11-124D2.7, DLEU1, RP11-613M5.2, AF111168.1, C17orf75, RP11-16F15.2, CTD-3035D6.1, CTD-2521M24.4, RPL7P23, RP11-411B6.6, RP11-401L13.4, PSME2P2, POLN, REX1BD, ZNF233, SGSM1, TAF1L, FTLP3, SRP19,
PPP5D1P, CRYZL1, PMCHL1, SLC52A1, MTPAP, TRIM73, RP11-266L9.1, TPGS1, RP11-234A1.1, OR13I1P, RP11-274E7.2, RP5-859M6.1, VMAC, AL691477.1, RP11-543B16.1, HAUS8, PPIAP21, CTRC, PRR23C, RP11-392P7.1, RPL21P8, ARL5C, NIM1K, CEP19, ZNF829,
ATP1A4, RP11-50D9.1, RP11-231P20.2, ZNF99, INGX, CYP27C1, CACNG8, PTRH1, ENY2, AL049794.1, RP11-366M4.1, NICOL1, SMIM31, MLANA, LPO, A1BG, AC129778.2, AC079250.1, ZNF674, RPL21P33, TRAPPC5, RPS3AP47, MICOS13, RPL7P47, NANOG,
DUSP19, PDE6B, PAAF1, TMSB4XP2, CDH18, PRDM7, RP11-587D21.1, SIGLEC11, PKNOX1, CYP4F8, MRPL57, NR1I3, RPS3AP5, SLC15A1, KCNA7, MSANTD1, FTH1P4, ZSCAN22, RPL7P6, SLC2A14, FLJ42102, ZNF620, SNX29P2, RPS20P22, RP11-208G20.2,
CCDC27, AC026248.1, RPL21P28, LRRC37A9P, ZNF385C, FAAP24, RPL7P32, MPLKIP, KCNC2, TMEM105, ACP7, CSTL1, RP11-583F2.1, ZNF321P, RIMS2, ZNF568, SLC35D4, RP11-646D13.1, PSPHP1, STRC, FAM161B, C1orf167, RP11-1016B18.1, RPL5P23, AL356585.1,
AL356585.2, LLNLF-191E4.2, NSMCE2, TPI1P1, CA6, SLC2A5, C1orf50, BPHL, CHST12, ZNF169, MRPL22, TBC1D27P, ZNF843, TMPRSS11BNL, MYT1L, CYP1A2, RP11-291L19.1, PLA2G4C, CCDC158, ZNF20, RP11-183G22.1, DFFA, IGHVII-23-1, PCBP3, DRAXIN,
XKR5, PCDHA9, FXN, FLT3LG, TRPM1, ZC3H12D, SFXN2, AC093642.5, SLC9B1, SLC36A2, PPIAP13, RPL7P44, PCDH11X, AC083873.4, RP11-355O1.7, ZNF576, C2orf69P4, GS1-466O4.5, EIF3FP3, CIMIP5, RPP30, XXYAC-YR12DB5.1, KRABD1, BEX5, NDUFV2P1,
ZNHIT3, COQ6, RPL23AP65, RP11-358N4.5, TMEM210, RPL12P38, HAMP, PRR34, METTL8, DPY19L1P1, TMSB10P1, TP53RK, LRRC74B, IGLVI-42, RP11-863N1.4, USP9YP17, AP000797.2, RPL5P20, PSMD7P1, B3GALT1, AC006509.4, CTC-281F24.3, RP11-368M16.6, ZIK1P1, SLC26A8,
AL022237.3, RP11-454F8.2, HCG19P, RP11-113C12.2, RAB9AP1, RAB9AP3, RP1-60G11.1, AC008914.1, FTH1P15, FTH1P20, MRPS14, IGLVIV-66-1, NDUFB4P7, RP11-162D9.1, RP11-485B17.12, PRR19, RPL23P4, CTD-2651B20.5, SLC25A1P2, RP11-586K12.5, AC007969.5, LSM5, TSEN15P3, IGLV3-31, RP11-108F14.1,
ELOCP14, ELOCP7, RP11-111A24.1, RP11-38O14.6, AC006366.3, TRBV5-2, HNRNPDLP3, AP000457.2, RP11-25L5.2, DEFA11P, RP1-202I21.3, RP5-905H7.4, RP11-541G7.4, AGXT, H3P16, VWA5B1, AC098831.4, ZNF716, CTD-2526L21.2, RP11-373F14.1, MTND1P1, CTC-258N23.3, RP11-109F19.1, RP11-266I3.1, TEX30,
RP11-617O8.1, KRTAP19-2, MTND3P8, RP11-359P18.6, IGLVIV-53, TXNL1, RP11-448N11.3, RP13-34L8.7, PNPLA4P1, TAAR7P, IGKV3-25, RPL36AL, RP11-401E14.3, DLGAP5P1, BPY2DP, SS18L2P2, TRIAP1P1, IGHVIII-67-3, RP11-567B20.1, ELOCP5, OR7G15P, RP11-32B5.4, RP11-160K17.1, INSYN1, TSPY16P,
RP11-373F14.2, RP11-19P22.3, RP11-483E23.10, RP11-1437A8.7, RP11-23E10.7, GNG5P5, KRTAP9-10P, ELOCP13, RP4-655C5.7, TSPY18P, TSPY19P, HLA-DQB3, TSPY21P, RPS27P18, AC010086.5, RP11-564H18.1, RP11-441G8.1, NUDCD2, KRTAP19-10P, USP9YP24, RP11-20O24.4, USP9YP22, CH17-184J24.5, AC005042.1, AC006499.9
